Organism: Homo sapiens
Source: miEAA, miRTarBase mature

microRNAs (53):
hsa-miR-4476, hsa-miR-4284, hsa-miR-6501-5p, hsa-miR-6871-3p, hsa-miR-3065-3p, hsa-miR-6865-3p, hsa-miR-1183, hsa-miR-5698, hsa-miR-3135b, hsa-miR-302a-3p, hsa-miR-383-3p, hsa-miR-320a-3p, hsa-miR-302d-3p, hsa-miR-4639-3p, hsa-miR-6089, hsa-miR-373-3p, hsa-miR-3652, hsa-miR-500b-3p, hsa-miR-3917, hsa-miR-3944-5p, hsa-miR-122-5p, hsa-miR-519a-3p, hsa-miR-520d-3p, hsa-miR-519b-3p, hsa-miR-520f-3p,
hsa-miR-4430, hsa-miR-520b-3p, hsa-miR-302e, hsa-miR-7156-3p, hsa-miR-1208, hsa-miR-6876-5p, hsa-miR-520a-3p, hsa-miR-3615, hsa-miR-367-5p, hsa-miR-4257, hsa-miR-302c-3p, hsa-miR-372-3p, hsa-miR-143-5p, hsa-miR-1267, hsa-miR-520e-3p, hsa-miR-744-3p, hsa-miR-6499-3p, hsa-miR-6847-5p, hsa-miR-4804-3p, hsa-miR-504-3p, hsa-miR-302b-3p, hsa-miR-4720-3p, hsa-miR-1304-3p, hsa-miR-3664-5p, hsa-miR-519c-3p,
hsa-miR-4423-5p, hsa-miR-3137, hsa-miR-520c-3p

microRNA set: LRCH3
